Transcription factor: ZNF469 (zinc finger protein 469)
Species: Homo sapiens
Database: ChEA3 tissue library, innate immunity
Content: genes co-expressed with the factor in samples of this tissue

Co-expressed genes (300):
DIO3, DES, KCNA1, RTL1, MEOX1, KRT75, SFRP2, NR0B1, ARL4C, VGLL2, PPP1R14C, THBS2, REXO1L11P, KCNG1, CRTAC1, SH2B3, RP11-1118M6.2, ULBP3, SERPINA3, TNC, DLK1, WNT9A, PAQR9, BDKRB2, NEFM,
COL6A2, PRMT2IP, MYH9, NGFR, NRARP, HAP1, MKNK2, TAMALIN, AC009237.17, AC009238.7, IL11, SEMA3G, VAV3, RARA, PER1, PLEKHG2, AC023908.1, GPC1, MTCO1P42, FMNL1, ENHO, NRROS, GZF1, SSTR5, RELT,
PYGB, E2F7, AC084121.14, ZFP36, KLF13, AKNA, PLEC, BEGAIN, SPEM1, PTPRH, PDLIM3, ATXN7L3, AKAP13, TMEM278, ZXDC, ARHGAP30, NR4A2, ADRA1B, DMRT3, GNA12, LOXL2, GPR158, TADA2B, PPP6R1, TSPYL5,
CYP2S1, GARIN5B, OXCT2P1, DENND4B, HCFC2P1, TPST2, RP11-550F7.1, PLXNB2, GRK5, ZNF628, AMPD2, SH3TC1, MAFA, TATDN2, CHRDL2, CSNK1G2, COL6A1, RIN3, CD276, FOSB, DNM2, MYO3A, KLF10, LTB4R2, MIDN,
SRF, RP11-810P12.1, BHLHE40, TRIM8, CHPF2, PREX1, COL9A2, TLE3, CCDC166, GALNT10, RNF19A, MSN, HECA, RP11-589F5.4, NCKAP5L, XYLT1, MYO15B, KCNC3, STK10, ZNF703, TNK2, PWWP3B, AC114814.2, ERMAP, NGEF,
RGS1, PLEKHG4, NR4A1, AP3D1, F2RL1, DNAH5, CD5, TBC1D9B, HIC1, CDC42SE1, TACC1, MCL1, ADAMTS1, RELL2, GALR2, TLN1, EIF2AK4, MALT1, RP11-253I19.4, HMGXB3, KLF16, DCBLD2, TRNP1, PDE2A, VASP,
UGT1A12P, TWIST1, MNT, MS4A4E, CEMIP, SRPX2, MSLN, AHNAK2, PIP4P1, LINGO3, NKX6-1, PSD4, HDAC9, HMGN2P39, ATF6B, NOMO1, CHSY1, OTOS, TRH, RASAL3, MAMDC2, CEP164, ARHGAP27, MIER2, CCND1,
APCDD1L, ERMN, IQSEC1, AC125232.1, CSRNP1, AC255361.1, RASA4, DOCK8, ZNF331, TFE3, ZNF280A, RPS6KA4, PABPC4, SEC16A, PACSIN2, KLF4, RASD2, FOXL2, HMGA1P1, HTR7, ZNF503, AC006328.1, AC012005.2, CHRM4, PLCB3,
PHC2, GRK2, CAP1, HGSNAT, PPP4R4, SERPINE1, IQSEC2, CFAP144P2, TNRC18P1, MMP14, AGT, SLC44A5, PLCB2, ULBP2, UBN1, SLC39A14, CHSY3, CMYA5, PRR32, RP11-447L10.1, MAFB, PCDHGA11, SEPTIN9, RRBP1, DGKD,
SZT2, ADAMTS15, SLC12A4, TAB2, WAS, INPPL1, EEIG2, RAPGEF1, PTGS1, RP11-356M20.1, COL22A1, PBX2, MEF2D, MAP7D1, BRD2, PRR16, RASSF5, PPP1R2P4, SYNJ2, APBB1IP, DMRT2, MBOAT7, KDM2A, SHOX2, SF3A1,
LASP1, MAGEB2, AIFM3, MRPL37P1, SYNPO, SH3BP1, SAMHD1, DYNLT5, MACROH2A1, HS3ST3A1, FOSL2, RCC2, GMIP, ARHGEF1, ITGA5, ATOSB, NKX2-4, GNA15, LZTR1, NFYC, KNOP1P1, RNF166, SLC10A6, C3orf80, NSMF,
WASF2, RP11-685B14.3, STK11IP, TMEM184B, CCL21, CYP19A1, FOXE1, EME2, OTX1, NT5C1A, ARF6, KCNG2, EHBP1L1, BRPF1, PADI2, DCAF12L1, SPNS2, SMAP2, ARRDC2, RPS6KA2, MYO1E, DRGX, XAGE1A, BAIAP2, NUTM2E
